# aggrephagy

Organism: Canis lupus familiaris
Source: Gene Ontology annotations
Aspect: biological process
Evidence codes: IBA biological aspect of ancestor; IEA electronic annotation

The selective degradation of protein aggregates by macroautophagy.

Genes annotated directly (3):
- ATG4C (autophagy related 4C cysteine peptidase): involved in, IEA
- MAP1LC3C (microtubule associated protein 1 light chain 3 gamma): involved in, IEA
- SQSTM1 (sequestosome 1): involved in, IEA

Genes annotated directly: involved in, IBA; IEA (6):
ATG5, ATG4B, ATG4A, ATG4D, WDFY3, WDR81

Identifier: GO:0035973
Parent terms: is a macroautophagy
